Organism: Homo sapiens
Source: Enrichr library Epigenomics Roadmap HM ChIP-seq
Set type: genes marked by a histone modification in a cell type, from ChIP-seq
Resource: http://www.roadmapepigenomics.org/

Genes (135):
- MIR367 (microRNA 367)
- PRMT7 (protein arginine methyltransferase 7)
- MSMP (microseminoprotein, prostate associated)
- MIR374B (microRNA 374b)
- EIF4A1 (eukaryotic translation initiation factor 4A1)
- EIF1B (eukaryotic translation initiation factor 1B)
- OR10AD1 (olfactory receptor family 10 subfamily AD member 1)
- HSP90AB3P (heat shock protein 90 alpha family class B member 3, pseudogene)
- PIK3CB (phosphatidylinositol-4,5-bisphosphate 3-kinase catalytic subunit beta)
- SLFN12L (schlafen family member 12 like)
- SCNM1 (sodium channel modifier 1)
- ARID4B (AT-rich interaction domain 4B)
- TSPAN18 (tetraspanin 18)
- USP20 (ubiquitin specific peptidase 20)
- HNRNPA1 (heterogeneous nuclear ribonucleoprotein A1)
- MIR16-2 (microRNA 16-2)
- MIR302D (microRNA 302d)
- ATG3 (autophagy related 3)
- TSPAN31 (tetraspanin 31)
- DNAJB9 (DnaJ heat shock protein family (Hsp40) member B9)
- ARF4 (ARF GTPase 4)
- RPL9 (ribosomal protein L9)
- NSUN6 (NOP2/Sun RNA methyltransferase 6)
- MAPKAPK5 (MAPK activated protein kinase 5)
- PZP (PZP alpha-2-macroglobulin like)
- CSTF3 (cleavage stimulation factor subunit 3)
- ATG9A (autophagy related 9A)
- SDHD (succinate dehydrogenase complex subunit D)
- MRPL50 (mitochondrial ribosomal protein L50)
- CBX5 (chromobox 5)
- LIAS (lipoic acid synthetase)
- TAF7 (TATA-box binding protein associated factor 7)
- MRPL43 (mitochondrial ribosomal protein L43)
- UNC50 (unc-50 inner nuclear membrane RNA binding protein)
- CDC42SE2 (CDC42 small effector 2)
- MIR98 (microRNA 98)
- GPR174 (G protein-coupled receptor 174)
- MIR374C (microRNA 374c)
- SUPT16H (SPT16 homolog, facilitates chromatin remodeling subunit)
- MIR877 (microRNA 877)
- MRPL24 (mitochondrial ribosomal protein L24)
- MAP4K1 (mitogen-activated protein kinase kinase kinase kinase 1)
- AGER (advanced glycosylation end-product specific receptor)
- DNAJC24 (DnaJ heat shock protein family (Hsp40) member C24)
- CNTRL (centriolin)
- WDR3 (WD repeat domain 3)
- TET3 (tet methylcytosine dioxygenase 3)
- MVP (major vault protein)
- HUS1B (HUS1 checkpoint clamp component B)
- RDH14 (retinol dehydrogenase 14)
- GANAB (glucosidase II alpha subunit)
- AGRP (agouti related neuropeptide)
- SATB1 (SATB homeobox 1)
- SNORA64 (small nucleolar RNA, H/ACA box 64)
- MIR128-1 (microRNA 128-1)
- PTPRA (protein tyrosine phosphatase receptor type A)
- DNAJB7 (DnaJ heat shock protein family (Hsp40) member B7)
- PTP4A3 (protein tyrosine phosphatase 4A3)
- MIR302A (microRNA 302a)
- CASC3 (CASC3 exon junction complex subunit)
- BNIPL (BCL2 interacting protein like)
- USPL1 (ubiquitin specific peptidase like 1)
- COX7C (cytochrome c oxidase subunit 7C)
- UTP14C (UTP14C small subunit processome component)
- SLC2A9 (solute carrier family 2 member 9)
- ZMAT2 (zinc finger matrin-type 2)
- CXCR4 (C-X-C motif chemokine receptor 4)
- CREB1 (cAMP responsive element binding protein 1)
- MIRLET7D (microRNA let-7d)
- ZNHIT2 (zinc finger HIT-type containing 2)
- ZNF189 (zinc finger protein 189)
- DYRK1B (dual specificity tyrosine phosphorylation regulated kinase 1B)
- GDAP2 (ganglioside induced differentiation associated protein 2)
- MIR302C (microRNA 302c)
- MIR186 (microRNA 186)
- RPS15A (ribosomal protein S15a)
- SLFN12 (schlafen family member 12)
- FERMT3 (FERM domain containing kindlin 3)
- ANKZF1 (ankyrin repeat and zinc finger peptidyl tRNA hydrolase 1)
- MGAT5 (alpha-1,6-mannosylglycoprotein 6-beta-N-acetylglucosaminyltransferase)
- PECAM1 (platelet and endothelial cell adhesion molecule 1)
- ELMO3 (engulfment and cell motility 3)
- MIR101-1 (microRNA 101-1)
- SLC16A7 (solute carrier family 16 member 7)
- PPP4C (protein phosphatase 4 catalytic subunit)
- EIF2B4 (eukaryotic translation initiation factor 2B subunit delta)
- MIR1249 (microRNA 1249)
- WTAP (WT1 associated protein)
- MIR30C1 (microRNA 30c-1)
- CCDC97 (coiled-coil domain containing 97)
- NRADDP (neurotrophin receptor associated death domain, pseudogene)
- PIK3C2A (phosphatidylinositol-4-phosphate 3-kinase catalytic subunit type 2 alpha)
- MIR30D (microRNA 30d)
- SHARPIN (SHANK associated RH domain interactor)
- MIR421 (microRNA 421)
- R3HDM2 (R3H domain containing 2)
- MBNL1 (muscleblind like splicing regulator 1)
- LAT (linker for activation of T cells)
- KCTD4 (potassium channel tetramerization domain containing 4)
- MIR671 (microRNA 671)
- RANBP1 (RAN binding protein 1)
- LRFN1 (leucine rich repeat and fibronectin type III domain containing 1)
- TRMT2A (tRNA methyltransferase 2A)
- RPL13A (ribosomal protein L13a)
- SLC7A6OS (solute carrier family 7 member 6 opposite strand)
- MTA2 (metastasis associated 1 family member 2)
- ABHD13 (abhydrolase domain containing 13)
- CCDC59 (coiled-coil domain containing 59)
- SNORA62 (small nucleolar RNA, H/ACA box 62)
- PIGK (phosphatidylinositol glycan anchor biosynthesis class K)
- WDR55 (WD repeat domain 55)
- GGPS1 (geranylgeranyl diphosphate synthase 1)
- ANKMY1 (ankyrin repeat and MYND domain containing 1)
- EIF3K (eukaryotic translation initiation factor 3 subunit K)
- UQCR10 (ubiquinol-cytochrome c reductase, complex III subunit X)
- CEACAM21 (CEA cell adhesion molecule 21)
- ISY1 (ISY1 spliceosome associated protein)
- HSP90AB1 (heat shock protein 90 alpha family class B member 1)
- TIMM8B (translocase of inner mitochondrial membrane 8 homolog B)
- SRP72 (signal recognition particle 72)
- STOML2 (stomatin like 2)
- MIR302B (microRNA 302b)
- ISY1-RAB43 (ISY1-RAB43 readthrough)
- FAM111A (FAM111 trypsin like peptidase A)
- TAF10 (TATA-box binding protein associated factor 10)
- MIR30E (microRNA 30e)
- B3GALT4 (beta-1,3-galactosyltransferase 4)
- ZNF569 (zinc finger protein 569)
- ZC3H12A (zinc finger CCCH-type containing 12A)
- USP9Y (ubiquitin specific peptidase 9 Y-linked)
- HNRNPA1L3 (heterogeneous nuclear ribonucleoprotein A1 like 3)
- SNX17 (sorting nexin 17)
- CTRL (chymotrypsin like)
- HNRNPA1L2 (heterogeneous nuclear ribonucleoprotein A1 like 2)
- UTP14A (UTP14A small subunit processome component)

Set: H3K36me3 CD4 Naive Primary Cells
